# abnormality of the level of lipoprotein cholesterol

Organism: Homo sapiens
Source: Harmonizome dataset HPO Gene-Disease Associations
Set type: phenotype
Association: gene-phenotype associations by mapping disease genes to disease phenotypes
Measurement: association by data aggregation

An abnormal increase or decrease in the level of lipoprotein cholesterol in the blood. (Human Phenotype Ontology, HP_0010979)

Genes (22):
- LMNA (lamin A/C)
- PPARG (peroxisome proliferator activated receptor gamma)
- ABCA1 (ATP binding cassette subfamily A member 1)
- SMPD1 (sphingomyelin phosphodiesterase 1)
- CCT5 (chaperonin containing TCP1 subunit 5)
- APOC3 (apolipoprotein C3)
- APOA5 (apolipoprotein A5)
- LPL (lipoprotein lipase)
- APOB (apolipoprotein B)
- ALMS1 (ALMS1 centrosome and basal body associated protein)
- ANGPTL3 (angiopoietin like 3)
- LCAT (lecithin-cholesterol acyltransferase)
- MTTP (microsomal triglyceride transfer protein)
- TTPA (alpha tocopherol transfer protein)
- APOA1 (apolipoprotein A1)
- UBR1 (ubiquitin protein ligase E3 component n-recognin 1)
- PPP1R3A (protein phosphatase 1 regulatory subunit 3A)
- PANK2 (pantothenate kinase 2)
- CETP (cholesteryl ester transfer protein)
- SLC25A13 (solute carrier family 25 member 13)
- LDLRAP1 (low density lipoprotein receptor adaptor protein 1)
- SAR1B (secretion associated Ras related GTPase 1B)

Link: http://compbio.charite.de/hpoweb/showterm?id=HP:0010979
